Set: CAL-51
Species: Homo sapiens
Database: Harmonizome dataset COSMIC Cell Line Gene Mutation Profiles
Set type: cell line
Association: gene-cell line associations by mutation of gene in cell line
Measurement: gene mutation by data aggregation

Genes (1065):
A1BG, ABCA1, ABCA3, ABCA4, ABCB6, ABCC12, ABCC2, ABCD4, ABCF1, ABCG4, ABHD16B, ABTB2, ACADSB, ACAN, ACAP1, ACOX3, ACSL6, ADAM33, ADAMTS1, ADAMTS10, ADAMTS14, ADAMTS3, ADAMTS4, ADAMTSL2, ADCK1,
ADCY4, ADCY9, ADD1, ADGRB3, ADGRE5, ADGRF4, ADGRG2, ADH1A, ADNP, ADNP2, ADORA3, AFAP1L1, AGAP1, AGPAT4, AHNAK, AIFM1, AKAP8, AKR7A3, ALDH16A1, ALK, ALOX5, ALS2, AMIGO3, AMPD3, ANAPC1,
ANKRD30A, ANKRD30B, ANKRD39, ANKRD50, ANO4, AOC3, AP2A2, AP3D1, APBB2, APLNR, APLP2, APOL4, APTX, AQP8, ARB2A, ARFGEF1, ARHGAP11A, ARHGAP24, ARHGAP33, ARHGEF11, ARHGEF33, ARHGEF37, ARHGEF5, ARHGEF7, ARID1A,
ARID1B, ARID2, ARL16, ASAH2, ASCC3, ASF1B, ASH1L, ASPDH, ASTN2, ATAD2B, ATF7IP, ATG16L1, ATG16L2, ATG5, ATG9A, ATL1, ATM, ATN1, ATP1A3, ATP2B1, ATP6V0A1, ATP8A2, ATP8B3, ATRX, B3GNT1,
B4GALT5, BCO2, BCORL1, BDP1, BICC1, BLOC1S4, BMI1, BMP6, BMPR1B, BOC, BPIFC, BRCA2, BRD1, BRD2, BRICD5, BSND, BTAF1, BTLA, C1GALT1C1, C1QL3, C1S, C6, CAB39L, CACFD1, CACNA1C,
CACNA2D4, CADM1, CALML6, CAPN9, CARD11, CARM1, CASC3, CCBE1, CCDC106, CCDC150, CCDC17, CCDC180, CCDC8, CCIN, CCL4L1, CCND1, CCNE1, CCNL2, CCS, CCT8, CCT8L2, CD163L1, CD200R1L, CD320, CD44,
CDC42BPA, CDH24, CDH6, CDH8, CDK14, CDK5RAP2, CDKL3, CEBPZ, CELA1, CELF3, CENPK, CEP44, CEP76, CFAP100, CFAP251, CFAP46, CFAP53, CFAP65, CHD7, CHD8, CHEK1, CHN1, CHTOP, CILP2, CIZ1,
CLCN7, CLDN1, CLEC14A, CLEC1B, CLEC4A, CLIC6, CLK3, CNGA3, CNTF, CNTRL, COBL, COL14A1, COL16A1, COL24A1, COL4A3, COL5A1, COL6A1, COL6A3, CPAMD8, CPEB4, CREBBP, CRIP3, CRYGB, CRYGS, CSAG4,
CSDC2, CSMD3, CSPG5, CTCFL, CTNNA3, CUBN, CX3CR1, CYP19A1, CYP1A2, CYP26A1, CYP3A5, CYP4A22, CYP4F2, CYP51A1, DBX1, DCBLD1, DCHS1, DCHS2, DCTN2, DDRGK1, DDX28, DEPTOR, DEUP1, DGKZ, DHX33,
DHX37, DHX57, DIAPH1, DIP2C, DISP2, DISP3, DLG5, DLGAP2, DMBT1, DNAAF5, DNAH1, DNAH10, DNAH11, DNAH14, DNAH17, DNAH2, DNAH6, DNAH7, DNAJC12, DNPEP, DOCK1, DOCK3, DOCK9, DPP4, DPYSL2,
DQX1, DRC5, DST, DTNBP1, DTX1, DTX3, DYNC2H1, DYNC2I1, DZANK1, EBF1, ECPAS, EDA, EHMT2, ELOVL2, EMILIN2, EML2, ENO4, ENPP1, ENTREP1, ENTREP2, EOGT, EPB41L4B, EPHA1, EPHA6, EPN2,
EPRS1, EPS8L2, ERV3-1, ESRP1, ESS2, ETAA1, ETFDH, EVC2, EXOG, EXT1, F12, FAM133A, FAM170A, FAM170B, FAM171A1, FAM199X, FAM221B, FAM3D, FAT1, FBLN5, FBN1, FBXL8, FBXO10, FBXO30, FBXW12,
FBXW7, FCGR2B, FCGRT, FCHO2, FDX1, FGD6, FGF19, FLG, FLNA, FMO6P, FNDC3A, FNIP2, FOXG1, FOXP2, FPGS, FRAS1, FREM1, FSD1, FSIP2, FUT9, FZD5, GABBR2, GAD2, GALNT13, GAPT,
GARIN3, GBGT1, GDNF, GET1, GET4, GIGYF1, GLI1, GLP2R, GMIP, GNAZ, GON4L, GP1BA, GP2, GPATCH2, GPATCH8, GPER1, GPRASP2, GPRC5A, GPRIN2, GPX6, GRIP2, GRIPAP1, GRM6, GRWD1, GSE1,
GTF3C5, GYS2, H2BC17, H3C12, HACL2, HCFC1, HCN4, HDAC4, HDAC5, HIP1R, HLA-C, HLA-DOA, HLX, HNF1B, HOGA1, HOMER1, HOMEZ, HOOK2, HOXA2, HOXA6, HOXC6, HSPA1L, HSPB2, HSPG2, HYDIN,
HYOU1, IARS1, ICE1, IDE, IGFBP4, IGHMBP2, IGSF22, IGSF9B, IL15RA, IL20, IL33R, IL34, ILF3, IMPG2, INPP5D, INSYN2A, INTS1, INTS3, INTS7, INTS9, IQCE, IQCF3, IQCN, IQSEC1, IRAK1,
IRS1, ITGA10, ITGA7, ITGB4, ITGBL1, ITLN2, ITPR3, IVNS1ABP, IWS1, JAG1, JAK1, JMJD1C, KANK1, KAT6B, KCNC2, KCNF1, KCNG1, KCNK4, KCNQ1, KDM2B, KDM5B, KIAA0753, KIAA0825, KIAA1671, KIAA1958,
KIDINS220, KIF12, KIF1B, KIF20B, KIF21B, KIF24, KIF3C, KIFC2, KIR3DL3, KL, KLB, KLHL1, KLHL17, KLHL26, KLHL29, KLHL40, KLHL41, KLHL9, KLRG1, KMT2A, KMT2C, KMT2D, KMT5A, KPNA3, KRT76,
KRT8P11, KRTAP5-2, KYAT3, KYNU, LAMA1, LAMC1, LAMC2, LAMP1, LAP3, LAPTM5, LASP1, LBR, LCLAT1, LETM1, LHFPL5, LIG3, LILRA6, LILRB3, LIN28B, LLGL2, LMOD3, LMX1A, LOXHD1, LOXL3, LPAR3,
LPCAT1, LPP, LRATD2, LRFN3, LRG1, LRRC10, LTA4H, LTB4R2, LTBP4, LUC7L2, LUZP4, LYST, MACF1, MAD2L1, MAG, MAGI2, MAK16, MAN1C1, MAN2A2, MAN2B2, MANBA, MAP1A, MAP2K4, MAP4K1, MAP7D1,
MAPK10, MAPK4, MARK2, MAST2, MAX, MBOAT7, MC3R, MCF2, ME3, MEI1, MEOX1, MFAP2, MFAP5, MGAM, MGAT1, MGAT3, MIA2, MIER1, MIS18BP1, MITF, MIXL1, MKS1, MMP11, MMP2, MMRN2,
MN1, MOBP, MORN1, MOSPD2, MPRIP, MRC2, MRPL24, MRPL4, MSH2, MST1, MTA1, MTCL1, MTHFSD, MTMR14, MTOR, MTSS2, MTTP, MUC16, MUC4, MXRA5, MYBL2, MYBPC2, MYBPC3, MYH10, MYH13,
MYH6, MYH9, MYLK, MYO16, MYO1E, MYO3A, MYO7A, MYOD1, N4BP2L2, NABP2, NALCN, NBEAL1, NCCRP1, NCKAP5L, NCOR1, NDOR1, NDUFV3, NEURL4, NFATC2, NFIA, NHERF4, NHS, NIBAN2, NKTR, NLGN1,
NLRP12, NME4, NMRK2, NOBOX, NOC2L, NOD2, NOL4, NOS2, NOSIP, NOSTRIN, NPHP3, NPHP4, NRBP1, NRP1, NRXN1, NSD1, NSMAF, NSUN2, NSUN5, NSUN6, NTRK3, NUDT13, NUDT9, NUMA1, NUP188,
NXF3, OBSCN, OR10G8, OR1J4, OR4A15, OR4D11, OR5A1, OR6C76, ORC1, ORC4, OTC, OXA1L, PACC1, PADI2, PALS1, PANK4, PAPLN, PARN, PARP12, PCDH15, PCDH8, PCDHB11, PCDHB5, PCDHB7, PCDHGA5,
PCDHGA8, PCDHGB7, PCDHGC3, PCLO, PCNX2, PCNX3, PCSK1, PCSK5, PDE3B, PDS5B, PEX11G, PEX6, PFKFB3, PFKP, PHC3, PHF2, PHF20, PHKA2, PHRF1, PI4K2A, PIK3CA, PKM, PKNOX1, PLA2G2F, PLA2G4E,
PLAT, PLCB4, PLCE1, PLCG1, PLD1, PLEC, PLEKHA6, PLEKHG4, PLEKHH1, PLP2, PLPP5, PLS1, PLXNA3, PLXNA4, PLXNB3, PLXNC1, PLXND1, PM20D1, PNMT, PODXL2, POFUT3, POGK, POGLUT2, POLR2B, POLR3B,
POLR3G, POMP, POP5, POR, POU2F3, PPIP5K2, PPM1K, PPP1R26, PPP1R9A, PPP3CA, PPP4R1, PPP4R1L, PPP6R1, PRAMEF2, PRAMEF6, PRB4, PRDM15, PREX1, PRKAA2, PRMT1, PRMT7, PROX1, PRR11, PRR14L, PRR23A,
PRRC2A, PRUNE2, PSMD5, PSPC1, PTCH1, PTEN, PTER, PTGER3, PTGER4, PTPRE, PTPRK, PTPRU, PUM2, PXDNL, PYGL, QSOX1, RAB11FIP1, RAB29, RABL6, RAC1, RAD51C, RAE1, RAF1, RALGDS, RAPGEF1,
RASGRP3, RASL10A, RBBP6, RBBP9, RBCK1, RBL2, RBM15, RBM25, RBMXL3, RCBTB2, REEP4, RELN, REPS2, RFX1, RFX2, RFX6, RGPD8, RGS6, RHOBTB3, RIC3, RIF1, RIMS1, RIN3, RNF113A, RNF121,
RNF157, RNF175, RNF213, RNPS1, ROBO3, ROR2, RPE, RPGRIP1L, RPL12, RPL22, RPS7, RRAS2, RSAD1, RTL6, RTTN, RUSC1, RXRA, RYR2, RYR3, SAAL1, SACS, SAMD9, SAR1B, SATB1, SBF2,
SCCPDH, SCG2, SCN11A, SCN7A, SCN8A, SDK1, SEC14L2, SEC23IP, SEC24C, SEC61A2, SEMA4A, SEMA5A, SEMA6A, SEMA6B, SEMA6C, SEPTIN9, SETBP1, SETD7, SETMAR, SHC3, SHISA9, SHPK, SIDT2, SIPA1L3, SIT1,
SKA3, SLC12A2, SLC13A1, SLC16A10, SLC16A14, SLC17A5, SLC1A4, SLC22A25, SLC22A7, SLC25A12, SLC25A25, SLC26A4, SLC26A7, SLC26A8, SLC27A6, SLC2A3, SLC2A5, SLC36A1, SLC37A2, SLC38A4, SLC38A7, SLC39A10, SLC39A6, SLC3A2, SLC40A1,
SLC4A11, SLC5A11, SLC5A2, SLC75A1, SLC8A1, SLC9C1, SLCO1A2, SLCO1B3, SLCO2B1, SLCO5A1, SLFN5, SLIT3, SLITRK4, SMAD9, SMAP1, SMARCA4, SMARCAL1, SMC1B, SMC5, SMC6, SMG8, SMPD4, SNRNP200, SNUPN, SNX25,
SOHLH2, SOWAHB, SOX10, SP1, SPANXN3, SPATA31D1, SPATA31D4, SPATA31F1, SPDYE3, SPECC1, SPEG, SPG11, SPHKAP, SPRYD7, SPTA1, SPTBN1, SRC, SRCAP, SRP72, SRPX2, SRRT, SS18, SSC5D, SSR3, ST6GALNAC4,
STARD8, STAT5B, STEAP1B, STK10, STK11, STK11IP, STK3, STK32A, STON2, STX19, STX1B, SUPT16H, SUSD4, SVOPL, SWT1, SYCN, SYNM, SYT12, SYT9, SYTL2, SZT2, TAF1, TANC1, TAOK1, TAS2R13,
TBC1D10A, TBC1D24, TBC1D2B, TBL1XR1, TCEA2, TCEAL5, TCF7, TCFL5, TCHH, TECTA, TEKT3, TENM1, TENT2, TENT4A, TEP1, TEX13B, TEX14, TFPI, TGM2, THAP12, THG1L, TIGIT, TLR6, TMC1, TMC7,
TMEM106B, TMEM135, TMEM207, TMEM242, TMEM50A, TMEM52B, TMEM63A, TMEM81, TMPRSS9, TNFRSF14, TNS3, TP53TG1, TPO, TRAM1L1, TRAPPC12, TREML2, TRERF1, TRIM15, TRIM17, TRIM24, TRIM34, TRIM6-TRIM34, TRIM62, TRMT13, TRPM6,
TRPV4, TSHZ1, TSPAN8, TSPOAP1, TTC32, TTK, TTLL3, TTN, TUBG2, TUBGCP6, TUT4, TUT7, TYW1, UAP1, UBE2C, UBE3A, UBN2, UBXN2A, UCKL1, UGGT1, UGP2, UGT2B11, UGT2B15, ULK2, UNC80,
UNKL, UPF3B, UQCRC2, USH2A, USP13, USP48, USP6, UTP11, UTP4, UVRAG, VCPIP1, VPS13C, VPS13D, VSTM2A, WAC, WDR17, WDR20, WDR33, WDR35, WDR36, WDR45B, WDR55, WFIKKN2, WHRN, WNK2,
WNK3, WSCD2, WTAP, WWC3, XCR1, XIRP2, XKR4, XPO4, YY2, ZBTB16, ZBTB25, ZBTB4, ZBTB40, ZBTB47, ZBTB48, ZC3H12C, ZDHHC16, ZDHHC3, ZFC3H1, ZFHX3, ZFP37, ZFP90, ZG16, ZIC4, ZKSCAN5,
ZMIZ2, ZMPSTE24, ZNF169, ZNF213, ZNF235, ZNF254, ZNF287, ZNF337, ZNF429, ZNF454, ZNF462, ZNF500, ZNF506, ZNF513, ZNF518A, ZNF521, ZNF547, ZNF606, ZNF607, ZNF626, ZNF687, ZNF700, ZNF717, ZNF77, ZNF773,
ZNF780B, ZNF790, ZNF792, ZNF804B, ZNF805, ZNF816, ZNF823, ZNF91, ZNRF3, ZP1, ZSCAN1, ZSCAN21, ZSCAN31, ZSCAN5A, ZYX
